Gene list: sart3
Species: Homo sapiens
Database: Harmonizome dataset GeneRIF Biological Term Annotations
Description: squamous cell carcinoma antigen recognized by T cells 3. The protein encoded by this gene is an RNA-binding nuclear protein that is a tumor-rejection antigen. This antigen possesses tumor epitopes capable of inducing HLA-A24-restricted and tumor-specific cytotoxic T lymphocytes in cancer patients and may be useful for specific immunotherapy. This gene product is found to be an important cellular factor for HIV-1 gene expression and viral replication. It also associates transiently with U6 and U4/U6 snRNPs during the recycling phase of the spliceosome cycle. This encoded protein is thought to be involved in the regulation of mRNA splicing. [provided by RefSeq, Jul 2008] (NCBI Entrez Gene Database, 9733)
Set type: biological term
Association: gene-biological term associations from literature-supported statements describing functions of genes
Measurement: association by literature curation

Genes (2):
SART3, USP15
